Organism: Homo sapiens
Source: ChEA3 tissue library, fibroblast
Content: genes co-expressed with the factor in samples of this tissue

Co-expressed genes (300):
TMEM125, RCOR2, TENT5B, GRB7, RCC2, TEAD2, CBX2, LIN28A, MYCN, PIM2, NBEAL2, N4BP3, CCDC88C, SALL2, CACNA1H, SALL4, TUBB2B, TNFRSF8, VRTN, PDZD4, AP1M2, NMRK2, F11R, KIF26A, SYT6,
PHC1, CAMKV, CECR2, PNMA3, ZSCAN10, SEPHS1, BEND4, TUNAR, ALPL, FGFR2, CBS, AIF1L, CBLC, CRIPTO, TRIM71, GLDC, DNMT3B, GRIK5, PALM3, ARHGAP45, ZFP42, YBX2, SPINT1, RNF44, CNMD,
JARID2, PRKCQ, CARD11, SEMA6A, ZIC3, TRIM28, KIF21B, TCF3, PPM1H, EPHA1, CLDN6, DENND1C, PLEKHG4B, CD24, COBL, NECTIN1, IGF2BP1, TJP3, PRDM14, C1QTNF4, SMO, GPRIN2, RIMS4, RAC3, GALNT8,
CARMIL2, KCNK5, KCNQ2, NDUFA5P6, CACNA1B, VASH2, FRAT2, ARHGAP4, SLC45A3, KDF1, CXADR, PTPN6, VANGL2, TAFA4, LIN28B, CGNL1, ANO9, CGN, CRYBG2, C13orf42, PRSS45P, PLAAT5, PRSS8, SOX2, IGF2BP3,
AASS, LARGE2, FGFR4, WNK2, PCDH1, CALB1, B4GALNT4, CELSR3, GPC4, NIPSNAP1, UGT3A2, ERBB2, TMEM151B, KDM1A, SPINDOC, C2CD4C, STK26, CDC42BPG, ZNF619P1, CYP2S1, IQGAP2, MEX3A, GALNT17, MDFI, ARHGEF16,
CLDN7, LHFPL4, ZMYM3, IGSF21, SNRPN, RPS6KA1, KIRREL2, NKX1-2, CHST4, LRRN1, PLA2G3, CDK18, CHST8, GRID2, LSR, LCK, CAD, UNC13A, SINHCAF, BCL9, SMARCD1, IGSF9B, SMPDL3B, TRIM24, TC2N,
ARID3B, KLHDC7A, ESRP1, SPTBN2, PALD1, GABRB3, CDH1, ADD2, LIG3, PRSS50, LPCAT1, LRATD2, COL9A3, COL26A1, BNIP3P9, CACNA2D2, AQP4, RAB11FIP4, L1TD1, PHGDH, SLC7A3, PPP1R16B, USP44, ACTN3, SORL1,
FHDC1, JPH1, NSUN7, RAB15, FGF19, TERF1, MAL2, GCNT2, LLGL2, CDH3, IGLON5, TTLL4, MFSD6L, NANOGP2, IGSF9, ENTREP1, ZNF423, FAM169A, CRIP3, NACC1, NKAIN1, IL17RD, MBTD1, MARCKSL1, APELA,
SIT1, EPHB4, DSG2, ADRA2B, NOTCH1, GDF3, FHIP1A, SCG3, PASK, PCSK4, SLC16A1, AC006994.1, KDR, SEMA4D, NKAIN4, DHCR24, JPH3, ADCY5, RIMS3, PCSK9, RP11-554D14.2, SBK1, GAL3ST3, EPCAM, GABRA5,
DBNDD1, ABHD12B, CRYGEP, ZDHHC22, FOXD3, HSD11B2, KLKB1, ECEL1P1, CCNB1IP1, NHSL3, ZBTB12, CRMP1, LAMA5, LRRC61, PROKR1, CACNG5, SOX13, ST6GAL1, VWDE, DCAF12L1, ARAP3, SLC6A6, ARVCF, PRKCG, FAM131B,
ADGRB1, HOOK1, HAS3, AFDN, SEMA4C, TDRP, MAP7, SNRPA, PROM1, ITM2C, PHF21B, DPYSL3, GPC2, KCNG3, KRTCAP3, NLN, IGDCC3, HCN4, RBM47, EPHX3, ZIC2, FASN, ADGRV1, CUX2, PODXL,
CORO2A, KNDC1, PTPRZ1, FRAS1, SLC37A1, ST14, WSCD1, ZBED10P, ETV4, FZD7, PCDHA11, RP11-255H23.2, RP11-544M22.13, NLGN4X, PELP1, CRABP1, UGP2, TRAF4, RESF1, KDM4A, HSP90AB1, MDN1, SALL3, MYH10, HMGB3

Transcription factor: GLI1 (GLI family zinc finger 1)
